Organism: Mus musculus
Source: miEAA, miRTarBase mature

microRNAs (3):
mmu-miR-1264-3p, mmu-miR-3963, mmu-miR-687

microRNA set: Gli3
